Non-alcoholic Fatty Liver Disease
Homo sapiens, DisGeNET, all sources

UMLS: C0400966
Class: Disease or Syndrome

Score 0.3 or more (70):
TM6SF2, PNPLA3, CYP2E1, LEP, NFE2L2, PPARA, ADIPOQ, NR1H4, SIRT1, FGF21, PPARD, SREBF1, CAT, LDLR, XBP1, FAS, GNMT, CPT1A, NR5A2, TGFB1, PEMT, AHR, GSTM1, GSTP1, IL1A,
JAK2, PRKCA, ALDH2, CD14, ABCC2, ACE, GSTT1, PTEN, KLB, NQO1, FOLR2, GSTA1, IL4, LIF, PDK4, PRKCD, PRKCE, VLDLR, ADH1A, ADH1B, ADH4, AHCY, ALDH1A1, ALDH1B1, SCARB1,
CSF2, CYP1A2, CYP17A1, F2, IL3, MMP1, SERPINB2, ABCB4, PRF1, PRKACA, RAG2, RDX, TNFRSF1B, IKBKG, STC2, ALDH4A1, B3GAT1, EIF2AK1, TRIB3, LAMA1

Score 0.1 to 0.3 (70):
- ATP5F1B (ATP synthase F1 subunit beta)
- GCKR (glucokinase regulator)
- NCAN (neurocan)
- PARVB (parvin beta)
- SAMM50 (SAMM50 sorting and assembly machinery component)
- FDFT1 (farnesyl-diphosphate farnesyltransferase 1)
- PTPRD (protein tyrosine phosphatase receptor type D)
- ALB (albumin)
- APOC3 (apolipoprotein C3)
- CD36 (CD36 molecule (CD36 blood group))
- COL13A1 (collagen type XIII alpha 1 chain)
- CRP (C-reactive protein)
- DPP4 (dipeptidyl peptidase 4)
- ERBB4 (erb-b2 receptor tyrosine kinase 4)
- FBL (fibrillarin rRNA 2'-O-methyltransferase)
- GCG (glucagon)
- GGT1 (gamma-glutamyltransferase 1)
- GLP1R (glucagon like peptide 1 receptor)
- GPT (glutamic--pyruvic transaminase)
- HFE (homeostatic iron regulator)
- IGF1 (insulin like growth factor 1)
- IL1B (interleukin 1 beta)
- IL6 (interleukin 6)
- KRT18 (keratin 18)
- LEPR (leptin receptor)
- LIPA (lipase A, lysosomal acid type)
- MTTP (microsomal triglyceride transfer protein)
- PIK3CA (phosphatidylinositol-4,5-bisphosphate 3-kinase catalytic subunit alpha)
- PIK3CB (phosphatidylinositol-4,5-bisphosphate 3-kinase catalytic subunit beta)
- PIK3CD (phosphatidylinositol-4,5-bisphosphate 3-kinase catalytic subunit delta)
- PIK3CG (phosphatidylinositol-4,5-bisphosphate 3-kinase catalytic subunit gamma)
- PPARG (peroxisome proliferator activated receptor gamma)
- PRKAA1 (protein kinase AMP-activated catalytic subunit alpha 1)
- PRKAA2 (protein kinase AMP-activated catalytic subunit alpha 2)
- PRKAB1 (protein kinase AMP-activated non-catalytic subunit beta 1)
- RBP4 (retinol binding protein 4)
- SCD (stearoyl-CoA desaturase)
- SHBG (sex hormone binding globulin)
- SLC5A2 (solute carrier family 5 member 2)
- SP4 (Sp4 transcription factor)
- SREBF2 (sterol regulatory element binding transcription factor 2)
- TLR4 (toll like receptor 4)
- TNF (tumor necrosis factor)
- CNBP (CCHC-type zinc finger nucleic acid binding protein)
- TP63 (tumor protein p63)
- XPR1 (xenotropic and polytropic retrovirus receptor 1)
- CREB5 (cAMP responsive element binding protein 5)
- FGF19 (fibroblast growth factor 19)
- PPARGC1A (PPARG coactivator 1 alpha)
- SLC17A5 (solute carrier family 17 member 5)
- GATAD2A (GATA zinc finger domain containing 2A)
- MBOAT7 (membrane bound acylglycerophosphatidylinositol O-acyltransferase MBOAT7)
- EHMT1 (euchromatic histone lysine methyltransferase 1)
- ACTR5 (actin related protein 5)
- ZNF512 (zinc finger protein 512)
- CRACR2A (calcium release activated channel regulator 2A)
- PLPP7 (phospholipid phosphatase 7 (inactive))
- PWWP3A (PWWP domain containing 3A, DNA repair factor)
- DDX60L (DExD/H-box 60 like)
- NLRP3 (NLR family pyrin domain containing 3)
- OSBPL5 (oxysterol binding protein like 5)
- EHBP1L1 (EH domain binding protein 1 like 1)
- MIR122 (microRNA 122)
- MIR21 (microRNA 21)
- MIR34A (microRNA 34a)
- GGTLC5P (gamma-glutamyltransferase light chain 5 pseudogene)
- GGTLC3 (gamma-glutamyltransferase light chain family member 3)
- GGT2P (gamma-glutamyltransferase 2, pseudogene)
- GGTLC4P (gamma-glutamyltransferase light chain 4 pseudogene)
- ZGLP1 (zinc finger GATA like protein 1)

Score below 0.1, mostly text-mined (918):
AHSG, FASN, GABPA, GH1, LBP, LGALS3BP, REN, HAMP, CYP3A4, FABP1, HNF4A, IL17A, CCL2, NR1H3, SIRT3, MLXIPL, HSD17B13, AGTR1, APOE, MTOR, PON1, RARRES2, UCP2, NR0B2, FETUB,
RETN, GGTLC1, LOC102724197, ACACA, APOB, DECR1, HMGB1, IL10, LPL, MTHFR, SERPINE1, SOD1, TP53, VDR, IRS2, ANGPTL8, PCSK9, MIR192, PLIN2, AKT1, ABCD1, APRT, CNR1, CYBB, FOXO1,
IRS1, MFAP1, NR3C2, SERPINA1, SELENOP, SOD2, STAT3, NR1I2, FADS2, TRIB1, TXNIP, RCBTB1, PNPLA2, PPP1R3B, GOLGA6A, MIR33A, APP, BGLAP, CASP1, CEBPA, CETP, COL1A1, KLF6, EGFR, EPAS1,
FABP4, FGL1, FLII, GCK, HIF1A, HP, HSD11B1, IFNG, IL18, INSR, MAP3K5, SPP1, TLR2, VEGFA, ABCB11, TNFSF10, SLC27A5, CHPT1, FTO, APOA5, NRG4, TMC4, IFNL3, MIR29A, CCR2,
ABCA1, ACLY, PARP1, AFP, AGER, AGT, ANPEP, BMAL1, BCL2, BCL2A1, BNIP3, CAV1, CMKLR1, CPT2, CTNNB1, CYP7A1, DLAT, FGFR4, GIP, GOT2, GPX1, HMOX1, CXCL10, CYP4F3, MMP2,
MT1B, NTS, PRKCB, MAPK8, PRL, SLC10A2, SMN1, SMN2, TERT, TIMP1, TIMP2, GDF15, BMS1, NR1I3, NAMPT, FST, SMUG1, HPGDS, NPC1L1, BCO1, CXCL16, ACE2, SAV1, ADIPOR2, BCO2,
PRRT2, GPBAR1, NEAT1, OR10A4, MIR140, MIR155, MIR378A, MIR451A, ACACB, ACOX1, GRK2, ALOX12, ALOX5, ALOX15, ALPP, AQP9, AR, ATF3, ATHS, AVP, AZGP1, BCAT1, CEACAM1, CALCR, CASP3,
CASP8, CBR1, CD5L, CD68, CES1, CHIT1, MAP3K8, COX8A, CYBA, CYP1A1, CYP2D6, ATN1, ELANE, ELAVL2, ESR1, ESRRA, ACSL4, FAT1, FCGR2B, FOXO3, FOS, GC, GCGR, GLUL, GRN,
NR3C1, PDIA3, FOXA1, HSPA1A, HSPA1B, HSP90AA1, IDH2, IGFALS, CXCL8, INS, LCN2, LECT2, MAS1, MC4R, MMP13, MUC1, CCN3, TNFRSF11B, ENPP1, PTPA, MAPK1, PRTN3, PTGS1, PTPN1, MOK,
ROCK1, S100A8, SCP2, CCL20, SELPLG, SLC2A1, SLC2A2, SLPI, SPARC, SPINK1, SPTBN1, STAT5A, STAT5B, TEK, TRPV1, TNFSF11, SOCS1, RIPK1, CCN4, APLN, SELENBP1, SOCS3, USP10, CD163, PPIG,
TLR6, YAP1, POSTN, CORIN, CCL27, MTMR11, ECD, SIRT2, LPIN1, MLYCD, ATRNL1, PDLIM3, SETD2, TBK1, IL22, ADIPOR1, CRNKL1, HSD17B7, GDE1, LUC7L3, FAM3B, UGT1A1, ELOVL2, NAT10, MEG3,
MYDGF, NLRC4, FAM3A, ABCG5, IL25, DHRS11, STEAP4, ASRGL1, ORAI1, C1QTNF1, LYPLAL1, BHLHE23, GPR119, MLKL, FNDC5, SLC13A5, FFAR4, IRGM, ENHO, MIR126, MIR149, MIR20A, MIR200C, MIR222, PLIN5,
MIR375, MIR146B, HYCC1, NCF1, FAS-AS1, LINC01672, PSC, A2M, ABO, ACAT1, ACTB, ADM, ADRB2, AEBP1, JAG1, AKT2, ALDOB, AKR1B1, AMD1, AMD1P2, ANGPT1, ANGPT2, AOX1, APOF, AIRE,
XIAP, APOA1, APOA2, KLK3, AQP7, AREG, ARG2, ARNT, ARRB1, ASNS, ATF4, BAAT, BAX, BCHE, BLVRA, BMP4, BMP8B, TSPO, C3, CALCA, RUNX2, CCNC, CD44, CDC42, CDH1,
CDK4, CDK8, CDKN2A, CEL, CHRM3, CHUK, CIDEA, CLCN2, CNR2, COL3A1, SLC31A1, CP, CPN1, CPOX, CPS1, CREB1, ATF2, CREBBP, CRK, CRMP1, MAPK14, CSF3, CSF3R, CTAA1, CTF1,
CCN2, CTNNA1, CTRL, CTSB, CTSD, CTSG, CTSS, CYP2A6, CYP2B6, CYP2B7P, CYP2D7, CYP2J2, CYP4A11, CYP8B1, CYP19A1, CYP27B1, CYP51A1, DBP, DDOST, TIMM8A, DHCR7, DIO3, DMD, DPYSL3, SLC26A3,
DSPP, DUSP9, EDA, S1PR1, EEF1A1, EGF, EGR1, EIF4E, ENO3, EPHB2, EPHB6, EPO, ERN1, ESRRB, EZH2, F2RL1, FABP2, FABP5, ACSL1, PTK2B, FBN1, FCGR3A, FCGR3B, GPC4, FGF1,
FGR, FOSB, FOSL2, G6PC1, GALR1, GDNF, GPC3, GLB1, GCLC, GLI2, GLRX, GNA12, GNAI3, GNAO1, GPI, GPR31, FFAR2, GPS2, GSK3B, GSTM2, H2AX, HADHB, HADH, HCFC1, HLA-A,
HLA-C, HLA-DQA1, HLA-DQB1, HLA-DQB2, HLA-DRB1, NR4A1, FOXA2, HOXD13, HRG, PRMT1, HSPA4, HSPA5, HSPA8, HSPG2, HTR2A, TNC, IFNA1, IFNA2, IFNA13, IGF2, IGFBP1, IGFBP2, IGFBP4, IGFBP7, IKBKB,
IL2, CXCR2, INPP5D, INSIG1, IRF3, ITGAM, ITGB1, ITIH4, ITPR2, JAK1, JUN, JUNB, JUND, CD82, KRT8, LCAT, LCP1, LGALS3, LIPE, FADS1, LNPEP, LOXL2, LRP6, LTF, LUM,
SMAD7, MAT1A, DNAJB9, MEFV, MET, MIF, CXCL9, MMP9, MPI, MPO, MPST, MRC1, MST1, MT-ND6, MYC, MYD88, HNRNPM, NBN, NEU1, NHS, NNMT, NOS2, NOS3, NOTCH1, NRF1,
NUCB2, P2RX5, P4HA1, PAPPA, PC, PCK1, PDGFRB, SERPINA4, SERPINB6, PIGR, PITX3, PKM, PKNOX1, PLCG1, PLG, PLTP, PMCH, PPP1R3C, PRKDC, MAPK3, MAP2K7, PRLR, PTBP1, PTGFRN, PTPN6,
PTPRC, PTX3, RARA, OPN1LW, RELA, RLN2, BRD2, RPS6KB1, SORT1, S100A4, CCL5, CCL17, CCL19, CXCL5, SELL, SELP, SETMAR, SFRP4, SFRP5, SRSF3, ST3GAL4, SLC2A4, SLC3A2, SLC6A2, SLC10A1,
SLC13A1, SMPD1, SIGLEC1, SNAI1, SORD, SP1, SPRR2A, SQLE, AKR1D1, STAR, STAT1, STAT6, SULT1E1, STK11, SYT1, ADAM17, MAP3K7, TAFAZZIN, TCF7L2, TFAM, TFF3, TG, TGFB1I1, THRSP, TIMP3,
TLL1, TLR1, NR2E1, TM7SF2, TMPO, TNFAIP3, TNFRSF1A, TP53BP1, TPO, TRAF3, UCP1, UCP3, SLC35A2, UGT1A, UGT2B4, USP4, UROD, UTRN, VCAM1, VEGFC, VIP, BEST1, YY1, ZBTB16, LAP,
PLA2G7, TFEB, AIMP2, STAM, FOSL1, FGF23, SLC7A5, BAS, PLA2G6, PIK3R3, CYP4F2, DENR, RTCA, DGAT1, ABCC3, MBTPS1, TNFSF14, DLK1, TRIM24, CES2, HDAC3, SQSTM1, MBD2, CCRL2, MYOM2,
HACD1, NOG, GLP2R, COX5A, GRAP2, TMPRSS11D, EIF2AK3, GGPS1, ATG5, LITAF, CLOCK, ABCG1, KEAP1, PLPPR4, MFN2, PARP2, DNM1L, PPIF, LRPPRC, SLC25A13, PRMT3, PLIN3, FSTL3, ZNF267, AKR1A1,
MERTK, CAP1, STK25, NCOA2, ATG7, PRDX4, SORBS1, AHSA1, ERLIN1, CAMKK2, CXCR6, TNFSF13B, EBP, YME1L1, PLK4, HPSE, PGRMC1, NMU, TMED2, SLC27A2, LILRB4, RIPK3, ADAMTS13, TREH, DUSP12,
VSIG4, MGLL, MLXIP, ZHX2, DKK1, PHLPP2, SARM1, MPRIP, MCF2L, CRTC1, SIRT4, ANGPTL2, BRD4, SRRM2, MMD, DDAH1, DAPK2, MKRN1, TMEFF2, IL17RA, PRDX5, RNF19A, WWTR1, TIPARP, OSBPL3,
APPL1, POLDIP2, TOR1AIP1, PRPF31, TRPC4AP, FGF20, LATS2, AATF, NOX1, SIGLEC7, INTU, NAAA, IL37, RBMS3, MAT2B, MYLIP, CTNNA3, REPIN1, CERS2, DMGDH, SLC2A8, SLC40A1, DUOX2, NOX4, IL20,
SOST, ABHD5, INSIG2, MBTPS2, ISYNA1, SIRT6, ARID4B, DUOX1, TREM1, CCHCR1, UGT1A10, UGT1A8, UGT1A7, UGT1A6, EGLN1, UGT1A4, CROT, TET2, SLC52A1, PIWIL2, NUDT11, APPL2, SLC47A1, CWF19L1, FBXW7,
CHDH, NLRP2, TRERF1, ALLC, PAG1, ACOT13, ERBIN, LGALS14, UBQLN4, PNO1, ADAMTS9, PCBP4, SMURF1, LRRC7, SEMA6A, ARRDC3, PGAP6, TRPV4, CIDEC, SMOC2, TMBIM1, ABCG8, NSD1, XPO4, GORASP1,
ARV1, WNK1, GATM, AACS, DUSP26, ELOVL6, APOO, NLRX1, KCTD17, GSDMD, DHDDS, HKDC1, CPEB4, COASY, SPX, SESN2, TRAPPC9, ITCH, ANGPTL6, CHCHD6, MAK16, DGAT2, CARD6, SACK1A, WNT3A,
TBL1Y, TIMD4, ZNF300, TXNRD3, C1QTNF3, TWIST2, IFTAP, CYP2R1, CPT1C, PPARGC1B, NADK2, FGFBP3, SLC38A8, ZFP90, CILP2, HJV, PDIK1L, SIK1, HORMAD2, SLC2A12, TMPRSS6, LINC01554, UNC5B, MARCHF8, JAZF1,
ZBTB38, BTBD8, BPIFA4P, HCAR2, C1QTNF9, STING1, CPP, MOGAT3, IRF2BP2, RTL1, C1QL3, LINC01194, MIR130A, MIR132, MIR136, MIR141, MIR142, MIR143, MIR144, MIR146A, MIR150, MIR15B, MIR17, MIR185, MIR200B,
MIR205, MIR206, MIR212, MIR223, MIR23B, MIR24-1, MIR27A, MIR27B, MIR29B1, MIR29B2, MIR29C, MIR30B, MIR30C1, MIR30C2, EIF2AK4, MIR330, MIR331, MIR367, CISD2, MIR361, MIR423, MIR20B, MIR193B, SNHG20, MIR33B,
MIR590, DNLZ, HULC, MIR873, MIR190B, CD24, MIR1224, LOC100505909, OCLN, ERVK-2, PARTICL, IFNL4, B4GALT1-AS1, LINC01684, SIRT1-AS, LOC110806263, LNCARSR, H3P10
